Disease: myofibrillar myopathy 7
Species: Mus musculus
Database: Alliance of Genome Resources disease annotations
Description: A myofibrillar myopathy that has material basis in homozygous mutation in the KY gene on chromosome 3q22.
Identifier: DOID:0080098
Synonyms: KY-RELATED CONDITION; MFM7
Parent terms: is a autosomal recessive disease; is a myofibrillar myopathy; is a Muscle Hypertonia
Evidence codes: IEA electronic annotation

Associated genes (1):
- Ky (kyphoscoliosis peptidase): implicated via orthology, IEA based on KY (Hsa)
